Therapeutic Target Database, clinical trial target

Drugs by highest clinical status
Phase 2: ASM8
Investigative: banyu (I) (antagonist); RO116-9132/238 (antagonist); RO320-2947/001 (antagonist); RO116-4875/608 (antagonist); RO330-0802/001 (antagonist)

Function: Binds to eotaxin, eotaxin-3, MCP-3, MCP-4, RANTES and MIP-1 delta. Subsequently transduces a signal by increasing the intracellular calcium ions level. Alternative coreceptor with CD4 for HIV-1 infection. Receptor for a C-C type chemokine.
Class: mRNA target
Synonyms: Eosinophil eotaxin receptor (mRNA); Chemokine receptor CCR3 (mRNA); CMKBR3 (mRNA); CKR3 (mRNA); CD193 (mRNA); CCR-3 (mRNA); CC-CKR-3 (mRNA); C-C chemokine receptor type 3 (mRNA); C-C CKR-3 (mRNA)
Gene: CCR3
Target: CCR3 messenger RNA (CCR3 mRNA)
